Organism: Rattus norvegicus
Source: Alliance of Genome Resources disease annotations
Evidence codes: IEA electronic annotation; IMP mutant phenotype

Associated genes (4):
- Mpv17 (mitochondrial inner membrane protein MPV17): implicated via orthology, IEA based on Mpv17 (Mmu), SYM1 (Sce)
- Mpv17l2 (MPV17 mitochondrial inner membrane protein like 2): implicated via orthology, IEA based on SYM1 (Sce)
- Dguok (deoxyguanosine kinase): implicated via orthology, IEA based on DGUOK (Hsa) | implicated, IMP PMID:30404003
- Mpv17l (MPV17 mitochondrial inner membrane protein like): implicated via orthology, IEA based on SYM1 (Sce)

Disease: mitochondrial DNA depletion syndrome 3
A mitochondrial DNA depletion syndrome that is characterized by onset in infancy of progressive liver failure and neurologic abnormalities, hypoglycemia, and increased lactate in body fluids, and has material basis in autosomal recessive inheritance of homozygous or compound heterozygous mutation in the deoxyguanosine kinase gene on chromosome 2p13.
Identifier: DOID:0080121
Synonyms: mitochondrial DNA depletion syndrome 3 (hepatocerebral type); mitochondrial DNA depletion syndrome 3, hepatocerebral; MTDPS3
Parent terms: is a autosomal recessive disease; is a mitochondrial DNA depletion syndrome; is a hepatic encephalopathy
